Organism: Homo sapiens
Source: Harmonizome dataset PFOCR Pathway Figure Associations 2024
Set type: pathway
Association: protein-pathway associations extracted from figures in published literature
Measurement: association by literature curation

Genes (35):
- DDX11 (DEAD/H-box helicase 11)
- WAPL (WAPL cohesin release factor)
- TRIP13 (thyroid hormone receptor interactor 13)
- CD7 (CD7 molecule)
- CDC6 (cell division cycle 6)
- TICRR (TOPBP1 interacting checkpoint and replication regulator)
- RAD21 (RAD21 cohesin complex component)
- MAD1L1 (mitotic arrest deficient 1 like 1)
- CDC14A (cell division cycle 14A)
- CCNB1 (cyclin B1)
- DBF4 (DBF4-CDC7 kinase regulatory subunit)
- ATRX (ATRX chromatin remodeler)
- CCNB2 (cyclin B2)
- CDC25C (cell division cycle 25C)
- CDC25A (cell division cycle 25A)
- CDC14B (cell division cycle 14B)
- MAU2 (MAU2 sister chromatid cohesion factor)
- E2F1 (E2F transcription factor 1)
- NIPBL (NIPBL cohesin loading factor)
- SKP2 (S-phase kinase associated protein 2)
- CDC45 (cell division cycle 45)
- CDK7 (cyclin dependent kinase 7)
- MTBP (MDM2 binding protein)
- PLK1 (polo like kinase 1)
- CDC20 (cell division cycle 20)
- CDC27 (cell division cycle 27)
- TTK (TTK protein kinase)
- CDK2 (cyclin dependent kinase 2)
- SMAD4 (SMAD family member 4)
- MIA (MIA SH3 domain containing)
- CD82 (CD82 molecule)
- PCNA (proliferating cell nuclear antigen)
- PTTG1 (PTTG1 regulator of sister chromatid separation, securin)
- BUB3 (BUB3 mitotic checkpoint protein)
- CDC25B (cell division cycle 25B)

Set: PMC11232677__F7
KEGG pathway analysis of differentially expressed genes on cell cycle pathway in AML patient group with high beta-catenin levels vs controls (Pathway Figure Optical Character Recognition, )
Study: PMC11232677
Link: https://pfocr.wikipathways.org/figures/PMC11232677__F7.html
